Epithelial cell, Peripheral blood
Homo sapiens, CellMarker 2.0

Cell Ontology: CL:0000066
Papers: Retinoic acid receptor γ activation promotes differentiation of human induced pluripotent stem cells into esophageal epithelium. Journal of gastroenterology 2020 (PMID 32556644) | scMC learns biological variation through the alignment of multiple single-cell genomics datasets. Genome biology 2021 (PMID 33397454) | Exosomal linc-ROR mediates crosstalk between cancer cells and adipocytes to promote tumor growth in pancreatic cancer. Molecular therapy. Nucleic acids 2021 (PMID 34513308)
Tissue: Peripheral blood
Condition: normal

Marker genes (11):
- KRT5 (keratin 5): experiment (PMID 33397454)
- KRT13 (keratin 13): reported as CK13; experiment (PMID 32556644)
- Hoechst: experiment (PMID 32556644)
- KRT10 (keratin 10): experiment (PMID 33397454)
- LORICRIN (loricrin cornified envelope precursor protein): experiment (PMID 33397454)
- SOX2 (SRY-box transcription factor 2): experiment (PMID 32556644)
- PAX9 (paired box 9): experiment (PMID 32556644)
- Claudin-4: experiment (PMID 32556644)
- E-cadherin: experiment (PMID 32556644, 34513308)
- KRT14 (keratin 14): experiment (PMID 33397454)
- Involucrin: experiment (PMID 32556644)
